VMRC-MELG
Homo sapiens, Harmonizome dataset COSMIC Cell Line Gene CNV Profiles

cell line derived from skin (Catalogue of Somatic Mutations In Cancer)

Set type: cell line
Association: gene-cell line associations by copy number variation of gene across cell lines
Measurement: copy number variation by microarray

Low copy number (15):
PPM1F, RSPH14, TOP3B, FBXW4P1, GNAZ, VPREB1, IGLL5, ZNF280A, ZNF280B, PRAME, LOC648691, GGTLC2, POM121L1P, BCR, MIR650
